Kinase: CAMKK2 (calcium/calmodulin dependent protein kinase kinase 2)
Species: Homo sapiens
Database: KEA3, HIPPIE library
Content: binding partners from HIPPIE

Interacting proteins (34):
- APP (amyloid beta precursor protein)
- ATG4B (autophagy related 4B cysteine peptidase)
- C6orf141 (chromosome 6 open reading frame 141)
- CAMK1 (calcium/calmodulin dependent protein kinase I)
- CAMK4 (calcium/calmodulin dependent protein kinase IV)
- CAMKK2 (calcium/calmodulin dependent protein kinase kinase 2)
- CEP63 (centrosomal protein 63)
- ESYT2 (extended synaptotagmin 2)
- FANCI (FA complementation group I)
- FLNA (filamin A)
- FLNC (filamin C)
- GCHFR (GTP cyclohydrolase I feedback regulator)
- GCN1 (GCN1 activator of EIF2AK4)
- HSP90AA1 (heat shock protein 90 alpha family class A member 1)
- HSP90AB1 (heat shock protein 90 alpha family class B member 1)
- IQGAP2 (IQ motif containing GTPase activating protein 2)
- IRAK1 (interleukin 1 receptor associated kinase 1)
- MAPK14 (mitogen-activated protein kinase 14)
- NEDD4 (NEDD4 E3 ubiquitin protein ligase)
- OBSL1 (obscurin like cytoskeletal adaptor 1)
- PICALM (phosphatidylinositol binding clathrin assembly protein)
- PKM (pyruvate kinase M1/2)
- PRKAA2 (protein kinase AMP-activated catalytic subunit alpha 2)
- PRKAB2 (protein kinase AMP-activated non-catalytic subunit beta 2)
- PRKACA (protein kinase cAMP-activated catalytic subunit alpha)
- PRKAG1 (protein kinase AMP-activated non-catalytic subunit gamma 1)
- PRKDC (protein kinase, DNA-activated, catalytic subunit)
- SGK1 (serum/glucocorticoid regulated kinase 1)
- SLC25A11 (solute carrier family 25 member 11)
- SMC1A (structural maintenance of chromosomes 1A)
- SMC3 (structural maintenance of chromosomes 3)
- TRIM25 (tripartite motif containing 25)
- VIM (vimentin)
- XPOT (exportin for tRNA)
